# LINC00673 (long independently transcribed non-coding RNA 673)

Organism: Homo sapiens
Source: LncTarD

Positively regulated targets (2):
- MMP9 (matrix metallopeptidase 9): Melanoma, cell invasion(+); PMID 27210747
- MARK4 (microtubule affinity regulating kinase 4): Breast cancer, ceRNA(miR-515-5p), cell proliferation(+);cell cycle(+);apoptosis process(-);cell migration(+);Hippo signaling pathway(+);cell growth(+); Breast cancer, ceRNA(miR-515-5p), Hippo signaling pathway(+);cell proliferation(+); PMID 31623640, 33390809

Negatively regulated targets (7):
- CDKN2C (cyclin dependent kinase inhibitor 2C): Esophagus squamous cell carcinoma, DNA methylation, cell proliferation(+); PMID 33014799
- HOXA5 (homeobox A5): Non-small cell lung cancer, histone modification, cell metastasis(+); PMID 28423732
- KLF2 (KLF transcription factor 2): Gastric cancer, histone modification, oncogenic role(+); Gastric cancer, transcriptional regulation, cell proliferation(+);cell invasion(+);cell migration(+); PMID 28214253, 33390809
- LATS2 (large tumor suppressor kinase 2): Gastric cancer, histone modification, oncogenic role(+); Gastric cancer, transcriptional regulation, cell proliferation(+);cell invasion(+);cell migration(+); PMID 28214253, 33390809
- miR-150-5p: Non-small cell lung cancer, sponge, cell proliferation(+);cell invasion(+);cell migration(+);epithelial to mesenchymal transition(+); Lung cancer, sponse, epithelial to mesenchymal transition(+); PMID 28697764, 30417217
- NCALD (neurocalcin delta): Non-small cell lung cancer, histone modification, cell proliferation(+); PMID 27027352
- TP53 (tumor protein p53): Papillary thyroid carcinoma, interact with protein, cell proliferation(+);cell invasion(+);prognosis(-); PMID 30915752

Targets, other relation (5):
- AR (androgen receptor): Melanoma, interact with protein, cell invasion(+); PMID 27210747
- DNMT1 (DNA methyltransferase 1): Papillary thyroid carcinoma, cell proliferation(+);cell invasion(+);prognosis(-); PMID 30915752
- EZH2 (enhancer of zeste 2 polycomb repressive complex 2 subunit): Gastric cancer, interact with protein, oncogenic role(+); Non-small cell lung cancer, interact with protein, cell metastasis(+); Papillary thyroid carcinoma, cell proliferation(+);cell invasion(+);prognosis(-); PMID 28214253, 28423732, 30915752
- KDM1A (lysine demethylase 1A): Non-small cell lung cancer, interact with protein, cell proliferation(+); Gastric cancer, interact with protein, oncogenic role(+); PMID 27027352, 28214253
- POU4F1 (POU class 4 homeobox 1): Melanoma, interact with protein, cell invasion(+); PMID 27210747
